Disease: speech-language disorder-1
Species: Xenopus laevis
Database: Alliance of Genome Resources disease annotations
Description: A speech disorder characterized by severe orofacial dyspraxia resulting in largely incomprehensible speech that has material basis in heterozygous mutation in FOXP2 on 7q31.1.
Identifier: DOID:0111275
Synonyms: childhood apraxia of speech; developmental apraxia of speech; FOXP2-RELATED CONDITION; SPCH1; speech and language disorder with orofacial dyspraxia; speech-language disorder type 1
Parent terms: is a autosomal dominant disease; is a apraxia; is a Language Development Disorders; is a speech disorder
Evidence codes: IEA electronic annotation

Associated genes (2):
- foxp2.L (forkhead box P2 L homeolog): implicated via orthology, IEA based on FOXP2 (Hsa)
- foxp2.S (forkhead box P2 S homeolog): implicated via orthology, IEA based on FOXP2 (Hsa)
